Organism: Homo sapiens
Source: miEAA, miRTarBase mature

microRNAs (1):
- hsa-miR-26b-5p

microRNA set: 2022-12-01 00:00:00
